Organism: Saccharomyces cerevisiae S288C
Source: Gene Ontology annotations
Aspect: molecular function
Evidence codes: IDA direct assay

Genes annotated directly (1):
- ARO7 (chorismate mutase ARO7): enables, IDA PMID:31498992

GO term: tryptophan binding
Binding to 2-amino-3-(1H-indol-3-yl)propanoic acid.
Identifier: GO:0120284
Synonyms: Trp binding
Parent terms: is a amino acid binding; is a carboxylic acid binding; is a cation binding; is a heterocyclic compound binding
